PMC10262980-NIHMS1793749-supplement-22.pdf-3-FGFR4 FGFR4
Homo sapiens, Enrichr library Rummagene kinases

Study: PMC10262980
Set type: gene sets mined from supplementary tables of open-access papers
Resource: https://rummagene.com/

Genes (22):
- FH (fumarate hydratase)
- FLCN (folliculin)
- FLT1 (fms related receptor tyrosine kinase 1)
- FLT3 (fms related receptor tyrosine kinase 3)
- FOXL2 (forkhead box L2)
- FUBP1 (far upstream element binding protein 1)
- GABRA6 (gamma-aminobutyric acid type A receptor subunit alpha6)
- GATA3 (GATA binding protein 3)
- GATA4 (GATA binding protein 4)
- GATA6 (GATA binding protein 6)
- GID4 (GID complex subunit 4 homolog)
- GNA11 (G protein subunit alpha 11)
- GNA13 (G protein subunit alpha 13)
- GNAQ (G protein subunit alpha q)
- GNAS (GNAS complex locus)
- GRM3 (glutamate metabotropic receptor 3)
- GSK3B (glycogen synthase kinase 3 beta)
- H3-3A (H3.3 histone A)
- H3-5 (H3.5 histone)
- HDAC1 (histone deacetylase 1)
- HGF (hepatocyte growth factor)
- HNF1A (HNF1 homeobox A)
